Organism: Dictyostelium discoideum
Source: Gene Ontology annotations
Aspect: biological process
Evidence codes: IBA biological aspect of ancestor; IMP mutant phenotype

Genes annotated directly (3):
- DDB_G0280527 (RapGAP/RanGAP domain-containing protein): involved in, IBA
- DDB_G0279427 (sestrin-like protein): involved in, IMP PMID:30744820; IBA
- wdr24 (WD40 repeat-containing protein): involved in, IBA

Further genes annotated to more specific terms (1):
DDB_G0292124

GO term: positive regulation of macroautophagy
Any process, such as recognition of nutrient depletion, that activates or increases the rate of macroautophagy to bring cytosolic macromolecules to the vacuole/lysosome for degradation.
Identifier: GO:0016239
Synonyms: positive regulation of starvation-induced autophagy; up regulation of macroautophagy; up-regulation of macroautophagy; upregulation of macroautophagy
Parent terms: is a positive regulation of autophagy; is a regulation of macroautophagy
Regulates: positively regulates macroautophagy
Child terms with annotated genes: positive regulation of autophagosome assembly (1)
